Disease: Polyglandular Type I Autoimmune Syndrome
Species: Homo sapiens
Database: DisGeNET, all sources
UMLS: C0085859
Class: Disease or Syndrome

Score 0.3 or more (1):
- AIRE (autoimmune regulator)

Score 0.1 to 0.3 (1):
NUDT11

Score below 0.1, mostly text-mined (62):
- CASR (calcium sensing receptor)
- IL17A (interleukin 17A)
- NUDT10 (nudix hydrolase 10)
- TH (tyrosine hydroxylase)
- IL22 (interleukin 22)
- FOXP3 (forkhead box P3)
- CTLA4 (cytotoxic T-lymphocyte associated protein 4)
- IFNA1 (interferon alpha 1)
- IFNA13 (interferon alpha 13)
- PTH (parathyroid hormone)
- CYP1A2 (cytochrome P450 family 1 subfamily A member 2)
- CYP2B6 (cytochrome P450 family 2 subfamily B member 6)
- INS (insulin)
- STAT1 (signal transducer and activator of transcription 1)
- TMPRSS3 (transmembrane serine protease 3)
- ADH1A (alcohol dehydrogenase 1A (class I), alpha polypeptide)
- CFAP410 (cilia and flagella associated protein 410)
- CBLB (Cbl proto-oncogene B)
- CD1D (CD1d molecule)
- CD19 (CD19 molecule)
- CDR1 (cerebellar degeneration related 1)
- CDR2 (cerebellar degeneration related protein 2)
- CHGA (chromogranin A)
- CSF2 (colony stimulating factor 2)
- DDC (dopa decarboxylase)
- DLAT (dihydrolipoamide S-acetyltransferase)
- FCGR3A (Fc gamma receptor IIIa)
- FCGR3B (Fc gamma receptor IIIb)
- GATA3 (GATA binding protein 3)
- GNA11 (G protein subunit alpha 11)
- HDC (histidine decarboxylase)
- HPT (hypoparathyroidism)
- IFNG (interferon gamma)
- IL2RA (interleukin 2 receptor subunit alpha)
- IL6 (interleukin 6)
- IL7 (interleukin 7)
- CXCL10 (C-X-C motif chemokine ligand 10)
- ISG20 (interferon stimulated exonuclease gene 20)
- LYZ (lysozyme)
- PDC (phosducin)
- TRIM21 (tripartite motif containing 21)
- RO60 (Ro60, Y RNA binding protein)
- TBX1 (T-box transcription factor 1)
- TBCE (tubulin folding cofactor E)
- THM (thymoma)
- TNF (tumor necrosis factor)
- VCAM1 (vascular cell adhesion molecule 1)
- CDR3 (Cerebellar degeneration-related autoantigen-3)
- ECE2 (endothelin converting enzyme 2)
- IL23A (interleukin 23 subunit alpha)
- CLEC7A (C-type lectin domain containing 7A)
- TSGA10 (testis specific 10)
- BPIFB1 (BPI fold containing family B member 1)
- EGLN2 (egl-9 family hypoxia inducible factor 2)
- IL17F (interleukin 17F)
- NLRP5 (NLR family pyrin domain containing 5)
- PTRH1 (peptidyl-tRNA hydrolase 1 homolog)
- LINC01193 (long independently transcribed non-coding RNA 1193)
- LINC01672 (long independently transcribed non-coding RNA 1672)
- RAB4B-EGLN2 (RAB4B-EGLN2 readthrough (NMD candidate))
- EEF1AKMT4-ECE2 (EEF1AKMT4-ECE2 readthrough)
- LINC02605 (long independently transcribed non-coding RNA 2605)
